Relations of Homo sapiens L3MBTL4 in curated interaction databases, through Pathway Commons

L3MBTL4 interacts with AHCY (IntAct/BioGRID) [PMID 24981860]; APP (BioGRID) [PMID 21832049]; ARL2 (IntAct/BioGRID) [PMID 24981860]; GAPDHS (IntAct/BioGRID) [PMID 24981860]; HSF2BP (IntAct/BioGRID) [PMID 32296183]; IGLC1 (IntAct/BioGRID) [PMID 24981860]; KPNA3 (IntAct/BioGRID) [PMID 32296183]; L3MBTL1 (IntAct/BioGRID) [PMID 24981860]; L3MBTL3 (IntAct/BioGRID) [PMID 24981860, 27705803]; NINL (IntAct/BioGRID) [PMID 25416956]; PDGFC (IntAct/BioGRID) [PMID 27705803]; PGD (IntAct/BioGRID) [PMID 24981860]; PMM2 (IntAct/BioGRID) [PMID 24981860]; PSMA5 (IntAct/BioGRID) [PMID 27705803]; PSMA7 (IntAct/BioGRID) [PMID 27705803]; PSMB5 (IntAct/BioGRID) [PMID 27705803]; PSMB6 (IntAct/BioGRID) [PMID 27705803]; PSMC1 (IntAct/BioGRID) [PMID 27705803]; PSMD14 (BioGRID) [PMID 30745168]; RPL39 (IntAct/BioGRID) [PMID 27705803]; SAMD13 (BioGRID) [PMID 24981860]; YBEY (IntAct/BioGRID) [PMID 24981860].